# X-linked intellectual disability, van Esch type

Organism: Homo sapiens
Source: GenCC gene-disease validity submissions

Genes (1):
- POLA1 (DNA polymerase alpha 1, catalytic subunit): moderate (x-linked, Ambry Genetics); strong (x-linked, Labcorp Genetics (formerly Invitae)) PMID:31006512 PMID:34119699; supportive (x-linked, Orphanet) PMID:31006512; definitive (x-linked, G2P) PMID:31006512; 1 more

Identifier: MONDO:0015601
